Organism: Xenopus laevis
Source: Gene Ontology annotations
Aspect: cellular component
Evidence codes: IEA electronic annotation; ISS sequence or structural similarity; NAS non-traceable author statement

Genes annotated directly (6):
- actn1.L (actinin alpha 1 L homeolog): located in, ISS
- actn1.S (actinin alpha 1 S homeolog): located in, ISS
- cgn.L (cingulin L homeolog): located in, NAS PMID:11682052; IEA
- pard6b.S (par-6 family cell polarity regulator beta S homeolog): located in, ISS; IEA
- popdc1.L (popeye domain cAMP effector 1 L homeolog): located in, ISS; IEA
- popdc1.S (popeye domain cAMP effector 1 S homeolog): located in, ISS; IEA

Genes annotated directly: located in, IEA (90):
cldn10.L, arhgap17.L, arhgap17.S, tjp3.L, cldn11.L, tgfbr1.S, pals1.L, cldn19.L, arhgef2.L, marveld2.L, frmd4b.L, jam3.S, cldn1.L, cldn17.S, cldn17.L, XB1011895.L, frmd4b.S, cldn15.L, tjp3.S, cldn12.L, cldn2.L, cldn7.L, f11r.L, yap1.S, ocln.L,
cldn19.S, cldn5.L, pard3.S, vsig8.L, pard6b.L, pard6g.L, pard6g.S, cldn14.S, yap1.L, arhgef2.S, ccdc85c.L, jam2.S, cldn18.L, cldn22.S, cxadr.S, cldn6.L, cldn6.S, wwtr1.S, cldn8.L, cldn14.L, lsr.S, cldn12.S, f11r.S, pard3b.S, cgn.S,
cxadr.L, cldn6.2.L, cldn34.S, cldn22.L, cldn8.S, vapa.L, cldn3.L, cldn4.S, pdcd6ip.L, cldn17.3.L, mpdz.L, cldn4.L, ccdc85c.S, tbcd.L, lin7c.2.L, mpp7.S, mpp7.L, jam2.L, traf4.L, cldn6.2.S, lin7c.L, ocel1.2.L, pard3b.L, jam3.L, cldn11.S,
ocln.S, cldn17.3.S, frmd4a.L, nphp1.L, wwtr1.L, cldn15.2.L, ocel1.2.S, cldn18.S, cldn5.S, vasp.L, cldn16.S, cldn1.S, ildr1.L, pard3.L, lin7b.L

GO term: bicellular tight junction
An occluding cell-cell junction that is composed of a branching network of sealing strands that completely encircles the apical end of each cell in an epithelial sheet; the outer leaflets of the two interacting plasma membranes are seen to be tightly apposed where sealing strands are present. Each sealing strand is composed of a long row of transmembrane adhesion proteins embedded in each of the two interacting plasma membranes.
Identifier: GO:0005923
Synonyms: zonula occludens
Parent terms: is a tight junction; part of apical junction complex
